Amiloride
Homo sapiens, Harmonizome dataset HMDB Metabolites of Enzymes

A monocarboxylic acid amide that is N-carbamimidoylpyrazine-2-carboxamide substituted by amino groups at positions 3 and 5 and a chloro group at position 6. (Chemical Entities of Biological Interest Ontology, CHEBI_2639)

Link: http://www.hmdb.ca/metabolites/HMDB14732
Set type: metabolite
Association: protein-metabolite associations by manual literature curation
Measurement: association by literature curation

Genes (11):
- SLC9A1 (solute carrier family 9 member A1)
- SCNN1B (sodium channel epithelial 1 subunit beta)
- SLC22A4 (solute carrier family 22 member 4)
- SCNN1D (sodium channel epithelial 1 subunit delta)
- ASIC1 (acid sensing ion channel subunit 1)
- ASIC2 (acid sensing ion channel subunit 2)
- SCNN1G (sodium channel epithelial 1 subunit gamma)
- SLC22A2 (solute carrier family 22 member 2)
- SCNN1A (sodium channel epithelial 1 subunit alpha)
- SLC22A1 (solute carrier family 22 member 1)
- PLAU (plasminogen activator, urokinase)
